Organism: Arabidopsis thaliana
Source: Gene Ontology annotations
Aspect: molecular function
Evidence codes: IDA direct assay; IEA electronic annotation; ISS sequence or structural similarity

Genes annotated directly (3):
- AT3G26070 (Plastid-lipid associated protein PAP / fibrillin family protein): enables, IDA PMID:41327936
- SYTA (synaptotagmin A): enables, IDA PMID:33944955
- ULI3 (Cysteine/Histidine-rich C1 domain family protein): enables, IEA; ISS PMID:12581316

Genes annotated directly: enables, IEA (25):
AT1G44050, AT1G50190, AT2G02680, AT2G02690, AT2G21830, AT2G21840, AT2G21850, AT2G37800, AT2G42060, AT3G13590, AT3G27473, AT3G27480, AT3G27500, AT3G28650, AT3G45530, AT3G46800, AT4G01350, AT4G01930, AT4G10370, AT4G14980, AT5G29624, AT5G39471, AT5G40320, AT5G54030, AT5G55800

GO term: diacylglycerol binding
Binding to a diacylglycerol, a diester of glycerol and two fatty acids.
Identifier: GO:0019992
Parent terms: is a lipid binding
